Curated Gene Ontology annotations of one organism
Evidence codes: IDA direct assay; ISS sequence or structural similarity

cytoplasm (cellular component, GO:0005737)
- krt11 (Keratin, type 1 cytoskeletal 11): located in, IDA PMID:15819414
- KRT8 (Keratin, type II cytoskeletal 8): located in, ISS

cytoskeleton (cellular component, GO:0005856)
- krt11: located in, IDA PMID:15819414

keratin filament (cellular component, GO:0045095)
- KRT8: located in, ISS
- krt18 (Keratin, type I cytoskeletal 18): located in, ISS

intermediate filament organization (biological process, GO:0045109)
- KRT8: involved in, ISS
- krt18: involved in, ISS

Organism: Protopterus aethiopicus
